Set: Hypotension
Species: Homo sapiens
Database: Enrichr library PheWeb 2019
Set type: genes mapped to variants associated with a trait
Resource: http://pheweb.sph.umich.edu/

Genes (26):
- DISC1 (DISC1 scaffold protein)
- PPP1R9A (protein phosphatase 1 regulatory subunit 9A)
- MIP (major intrinsic protein of lens fiber)
- SCGB1D4 (secretoglobin family 1D member 4)
- KCNJ3 (potassium inwardly rectifying channel subfamily J member 3)
- KLHL1 (kelch like family member 1)
- RBFOX1 (RNA binding fox-1 homolog 1)
- AHNAK (AHNAK nucleoprotein)
- KALRN (kalirin RhoGEF kinase)
- PCDH9 (protocadherin 9)
- DMRT2 (doublesex and mab-3 related transcription factor 2)
- INCENP (inner centromere protein)
- SCGB1D2 (secretoglobin family 1D member 2)
- TSNAX-DISC1 (TSNAX-DISC1 readthrough (NMD candidate))
- SOX3 (SRY-box transcription factor 3)
- BCR (BCR activator of RhoGEF and GTPase)
- DPP10 (dipeptidyl peptidase like 10)
- NIBAN1 (niban apoptosis regulator 1)
- ASRGL1 (asparaginase and isoaspartyl peptidase 1)
- TSNAX (translin associated factor X)
- KMT5A (lysine methyltransferase 5A)
- SH3RF2 (SH3 domain containing ring finger 2)
- SALL3 (spalt like transcription factor 3)
- SLC22A12 (solute carrier family 22 member 12)
- AKR1B15 (aldo-keto reductase family 1 member B15)
- NRXN2 (neurexin 2)
